Transcription factor: PEG3 (paternally expressed 3)
Species: Homo sapiens
Database: ChEA3, GTEx co-expression library
Content: the 300 genes whose expression follows the factor's most closely across GTEx samples

Co-expressed genes (300):
GPRASP2 PEG10 DIRAS3 BEX3 VAT1L PNMA8A INPP5F GNG4 B4GAT1 SARAF TERF2IP CASD1 ZIM2-AS1 CALY LONRF2 TSPYL4 FNDC9 RAB3C HACD3 SLC22A17 TMEM130 FRRS1L PNMA6F SORCS3 RADX
HS6ST2 NAP1L5 TMEM17 PREPL RUNDC3B BEX4 RHBDD2 BEX2 MAGEL2 TMEM196 MCF2 BEX1 SCN3A USP11 SCG2 PODXL2 PNMA2 HSDL1 CSRNP3 ECEL1 GPRASP3 NAP1L3 NECAP1 UCHL1 ZCCHC12
TENM4 SMIM10L2A SLC7A14 CXXC4 FAM169A EPB41L1 TMEM9 ASTN1 CENPVL3 EFNB3 TCAF1 MAGEE1 MORN4 GPRASP1 PABPC1L2B TCEAL2 DNER BSCL2 TUSC3 PNMA5 RUFY3 NLGN4X KBTBD6 GAD1 MTA3
NXPH1 INA NDN TTC8 KIF3A PRKACB RALYL GET1 GDAP1 TRO USP51 LRRTM3 SLC25A14 PJA1 PABPC1L2A MIMT1 MIR770 ECE2 TM2D3 DENND5B EML5 GLRA2 NSG2 CCDC184 KLHDC8A
SMIM17 LINC02525 CDK20 NUDT10 TCEAL6 PNMA8B TMEM179 CSMD3 FBLL1 TVP23A TUBB3 LMBR1 BTRC RTP5 NYAP1 GRM7 MATR3 MAP6 GABRG2 CELF5 MAP2 TSPYL1 KNCN SGSM1 DACH2
EID2B NRSN1 MORF4L2 MRFAP1 COX7A2L RTL1 PTPRN2 MSI2 MAGEH1 FBXO21 TCEAL7 CTXN2 BEX5 GAD2 AASDHPPT PIANP MANEAL NOL4 HMGCLL1 NDFIP1 FAM43B NUDT11 SYNGR3 ARX KIFAP3
GABRB3 CELF4 GRIK4 ZMYM3 SCOC ABI2 SEZ6L DNAJC6 ATCAY GNB5 MAP7D2 HAP1 OPRK1 UNC5D CRMP1 TCEAL5 LINC01122 ATP9A SMIM18 DZIP1 ATP6V1A ZDBF2 CD200 PSMD10 PRDM12
SNU13 SLC9A6 MAPRE3 FZD3 TMEM59L TMEM14A ZBTB8B ST8SIA3 INSM2 SCAMP1 CASC15 AP2M1 CEP15 MYT1L SV2A EIF4A2 LINC01166 APBA1 SOX1 SCD5 SEZ6L2 CSMD2 NALF1 GABRA3 CENPVL1
DZIP3 CELF6 ZSWIM5 WDR17 ITFG1 DYNLL2 CALM2 LRRTM2 NSF GDI1 TUB AJAP1 RNFT2 STMN3 DCX OCIAD1 MOAP1 RFK ATP8A2 CPT1C NGB CLCN6 LHFPL4 ATAT1 SNAP47
ARL3 GNL1 LRRN3 PPP4R4 SLC4A8 ARHGEF9 CRYGD SLC32A1 FOXL2 ANKRD34C-AS1 PNMA1 ZFR2 KCNIP1 ZNF667-AS1 CNNM1 CALCR MAGEE2 ATXN10 RIMS2 MRFAP1L1 PEBP1 TMEM35A MAP9 VWC2L SEC61A2
CADPS SYT5 KNDC1 SIMC1 SPIN1 LINC01930 ARL6IP1 PNMA3 FNDC10 SMIM10L2B HTR2C ZCCHC18 CDH4 GDPD1 ACOT7 CDK5R2 NRSN2 WDR7 SYNJ1 ATP1A3 LEMD1-AS1 FAIM2 CDIP1 NAPB NAP1L2
GRIA2 PTPRN VAMP2 TSPYL3 SNHG33 DNAL1 MTMR7 NSG1 PHYHIPL SUSD4 CBLN4 GPR45 LRRC4B PCDH11X VSTM2A SLC23A2 ZC3H12B DMRTC1B CHRNB2 CNGB1 ANO4 SLC2A13 APP WIPF3 LSAMP
